# Glucuronidation(Mus musculus)

Organism: Mus musculus (genes given as human orthologs)
Source: Harmonizome dataset WikiPathways Pathways 2014
Set type: pathway

Genes (15):
- UGP2 (UDP-glucose pyrophosphorylase 2)
- UGT2A1 (UDP glucuronosyltransferase family 2 member A1 complex locus)
- PGM5 (phosphoglucomutase 5)
- UGT2A3 (UDP glucuronosyltransferase family 2 member A3)
- PGM3 (phosphoglucomutase 3)
- PGM2 (phosphoglucomutase 2)
- UGDH (UDP-glucose 6-dehydrogenase)
- UGT2B17 (UDP glucuronosyltransferase family 2 member B17)
- UGT2A2 (UDP glucuronosyltransferase family 2 member A2)
- UGT2B10 (UDP glucuronosyltransferase family 2 member B10)
- HK1 (hexokinase 1)
- UGT1A3 (UDP glucuronosyltransferase family 1 member A3)
- PGM1 (phosphoglucomutase 1)
- UGT1A1 (UDP glucuronosyltransferase family 1 member A1)
- UGT1A4 (UDP glucuronosyltransferase family 1 member A4)

Link: http://www.wikipathways.org/instance/WP1241_r79223
